# Neat1

Organism: Mus musculus
Source: miEAA, NPInter mature

microRNAs (36):
- mmu-miR-1198-5p
- mmu-miR-1199-5p
- mmu-miR-124-3p
- mmu-miR-128-3p
- mmu-miR-15a-3p
- mmu-miR-1902
- mmu-miR-1906
- mmu-miR-1932
- mmu-miR-1945
- mmu-miR-1950
- mmu-miR-1962
- mmu-miR-1970
- mmu-miR-2136
- mmu-miR-214-3p
- mmu-miR-224-5p
- mmu-miR-3099-3p
- mmu-miR-30c-1-3p
- mmu-miR-331-3p
- mmu-miR-335-3p
- mmu-miR-3474
- mmu-miR-34b-3p
- mmu-miR-34c-3p
- mmu-miR-382-3p
- mmu-miR-423-3p
- mmu-miR-450a-5p
- mmu-miR-485-3p
- mmu-miR-491-5p
- mmu-miR-582-3p
- mmu-miR-666-3p
- mmu-miR-669e-5p
- mmu-miR-671-3p
- mmu-miR-674-3p
- mmu-miR-761
- mmu-miR-764-3p
- mmu-miR-770-3p
- mmu-miR-879-3p
